# HCC1195

Organism: Homo sapiens
Source: Harmonizome dataset CCLE Cell Line Gene CNV Profiles
Set type: cell line
Association: gene-cell line associations by copy number variation of gene across cell lines
Measurement: copy number variation by microarray

High copy number (1542):
RPL36AL SYT6 KLHDC2 KLHDC1 LINC01551 TRIM9 SOS2 LINC01599 MIR4307 FZD10 ABHD12B LOC653513 RPS29 LINC00640 LINC00645 CCDC54 DMAC2L GNG2 MGAT2 USP39 ATL1 TMX1 PYGL EGLN3 FOXG1
MAP4K5 POLE2 LINC01588 DNAAF2 NEMF NOVA1 ATOH8 FRMD6-AS1 LOC100190940 SFTPB MIR5586 SAV1 DUBR LINC00882 PFN1P2 GNLY VCPKMT FRMD6 FZD10-AS1 ARF6 MIR548Y L2HGDH LRR1 BBX CDKL1
FRMD6-AS2 RPL10L NIN FAM178B FAHD2B CLEC14A SSTR1 NPAS3 SEC23A GEMIN2 TRAPPC6B PNN LINC00639 MDGA2 HHLA2 MYH15 PRKD1 STRN3 SCFD1 AP4S1 LOC100506071 COCH G2E3 MIR624 NUBPL
HECTD1 HEATR5A ARHGAP5-AS1 DTD2 ARHGAP5 GPR33 AKAP6 LRFN5 PTCSC3 MBIP SFTA3 MIR4503 NKX2-8 PAX9 NKX2-1 SLC25A21-AS1 SRP54 IGBP1P1 SPTSSA PRORP PPP2R3C FAM177A1 CFL2 PSMA6 EAPP
NFKBIA LINC00648 GLT1D1 BRMS1L SLC15A4 RALGAPA1 INSM2 SYCP1 GRIN2A BAZ1A SNX6 FOXA1 MIPOL1 MIR561 DIRC1 LINC00635 HAPSTR1 NBPF9 VAMP5 TMEM150A C2orf68 RNF181 LINC00636 LOC284950 ST3GAL5
PMM2 ABAT TMEM186 TRIM33 SIKE1 HPD SETD1B MORN3 MIR3612 ORAI1 LINC01089 TMEM120B RHOF TEKT5 EMP2 ATF7IP2 PSMD9 TNFRSF17 AACS ANAPC5 RNF34 MIA2 FBXO33 LOC100288846 LINC02393
LOC441601 LOC646813 SLC25A21 LRP4-AS1 LRP4 LINC00943 LOC440117 LINC00944 METTL22 TMEM114 ALK GULP1 TFPI IFT57 CD47 SPI1 MADD MYBPC3 SLC39A13 RAPSN PSMC3 CELF1 ARFGAP2 PACSIN3 DDB2
NR1H3 ACP2 MTCH2 PHTF1 PTPMT1 KBTBD4 FAM180B NDUFS3 C1QTNF4 P2RX7 CSTPP1 CFAP251 BCL7A MLXIP AMPD1 DENND2C BCAS2 NRAS CSDE1 LOC100128554 TP53I11 TSPAN18 LOC221122 MAGI3 RMI2
DEXI TNP2 PRM1 PRM3 PRM2 SOCS1 CLEC16A CIITA NUBP1 TVP23A ATP6V0A2 CCDC92 LRRC43 DIABLO IL31 B3GNT4 VPS33A API5 HNRNPKP3 LINC00939 P2RX4 CAMKK2 KDM2B CD82 MIR129-2
TTC17 MIR670 USP7 RFLNA LINC00507 SEC14L1P1 ALKBH3-AS1 ALKBH3 ALX4 HNF1A-AS1 HNF1A OASL C12orf43 OR4C13 HSD17B12 C11orf96 ACCSL TMEM132B SYT13 PRDM11 CHST1 LOC654342 MIR558 AGBL2 FNBP4
OR4B1 OR4X1 OR4X2 OR4S1 OR4C3 OLFML3 OR4C12 NUP160 ACCS EXT2 DNAH10 CDK2AP1 RSRC2 HCAR3 HCAR1 KNTC1 HCAR2 SCARB1 FAAHP1 LOC100507091 MTRFR MPHOSPH9 DDX55 SBNO1 SNORD67
MIR5582 SPPL3 ATG13 CKAP5 ZNF408 ARHGAP1 ABCB9 MIR4304 ARL6IP4 OGFOD2 PITPNM2 FOLH1 PTPRJ NRP1 GJD4 STARD7-AS1 CALCRL LINC02716 LOC100507384 TRIM64C HPDL MUTYH TOE1 MMACHC PRDX1
CCDC163 NASP RPS15AP10 CCDC17 TMEM69 GPBP1L1 UROD HECTD3 HMGB4 CSMD2-AS1 ZSWIM5 BIRC6 HSD17B7P2 DPY19L2 ATPAF1 TEX38 EFCAB14-AS1 EFCAB14 KMT5A RILPL1 RILPL2 TMED2 MIR3908 SNRNP35 MAP7D1
TRAPPC3 ZNF664 ZNF664-RFLNA ZNF33A OR4C45 ITGB1 TMEM132C BCL2L15 PTPN22 AP4B1 RSBN1 AP4B1-AS1 HIPK1 DCLRE1B ZNF37A CLIP1 CLIP1-AS1 ZCCHC8 LOC100129055 NSUN4 FAAH DENR DHX37 MIR5188 UBC
BRI3BP CHRM4 DGKZ MIR3160-1 MIR3160-2 MIR4688 CREB3L1 MDK HARBI1 VPS37B HIP1R CCDC62 LINC00838 SFPQ CIAO1 TMEM127 TSPAN1 LURAP1 POMGNT1 FZD8 MIR4683 CSF3R ASTL STARD7 DUSP2
ADRA2B GPAT2 STK40 LSM10 SLC35C1 FREY1 MAPK8IP1 CRY2 PEX16 LARGE2 PHF21A TRIM49B TRIM51G KLHL27 GGT8P LINC01144 AKR1A1 TESK2 TMEM53 MIR5584 EIF2B3 C1orf94 KIF2C SNORD46 SNORD55
BEST4 SNORD38B SNORD38A RPS8 SNRNP200 DYNLT4 BTBD19 PLK3 PTCH2 TEKT2 COL8A2 ADPRS KNCN MKNK1-AS1 DMBX1 MKNK1 MOB3C ZBTB8B MIR3605 ZBTB8A FNDC5 S100PBP RBBP4 SYNC TSLIG1
YARS1 NHSL3 ZNF33BP1 ZNF248 HPCA TMEM54 MTRNR2L7 FSIP2 ZNF362 TRIM62 AK2 AZIN2 ZNF25 OR4A47 ARMH1 GJB3 GJA4 GJB5 GJB4 UQCRH LRRC41 RAD54L F2 ITPRIPL1 NCAPH
AMBRA1 TMEM132D EVA1B MNMIP1 THRAP3 NCDN KIAA0319L MIR4255 SLC6A1 AGO4 MRPS15 FAHD2CP ZSWIM2 OSCP1 EIF2B1 PARD3 MIR3127 CNNM4 ANKRD39 ANKRD23 CNNM3 SEMA4C AGO1 RNF220 ZSCAN20
PHC2 AGO3 DMAP1 KLF17 ERI3 RNF19B CREM CUL2 PSMB2 TFAP2E ANKRD36 ZC3H15 TRIM43 TMEM35B LOC653160 ZMYM1 LMAN2L FER1L5 ARID5A KANSL3 NEURL3 ZMYM4 MIR5581 MEAF6 ZC3H12A
LITATS1 GRIK3 FAM171B LDC1P SERINC2 ZMYM6 SDC3 LINC01226 TEKT4 LOC442028 MAL MRPS5 ZNF514 ZNF2 PROM2 ITGAV CSMD2 DLGAP3 SMIM12 CCDC24 B4GALT2 DPH2 ATP6V0B IPO13 ARTN
FAM95A ANKRD20A8P RSPO1 MAST2 DNALI1 GNL2 LOC100507205 NKAIN1 SNRNP40 ZCCHC17 SNORD103C SNORD103B SNORD103A FABP3 GTF2H3 EPHA10 MTF1 YRDC C1orf122 MANEAL LINC01343 PPCS C1orf210 STAMBP C2orf78
DUSP11 ACTG2 TPRKB DGUOK MTHFD2 TET3 MOB1A BOLA3-DT BOLA3 NCOR2 LBX2 PCGF1 TLX2 LBX2-AS1 FAHD2A KCNIP3 WBP1 DQX1 MOGS TTC31 CCDC142 MRPL53 INO80B-WBP1 C2orf81 WDR54
INO80B RTKN SLC6A9 TRIM43B MIR3659 HK2 SEMA4F POLE4 DOK1 M1AP AUP1 LOXL3 HTRA2 SNIP1 TACR1 REXO2 NXPE4 NXPE1 LOC440040 EGR4 AIRIM CDCA8 INPP5B HYI MED8
SZT2 PTPRF PUM1 RAB11FIP5 ZMYND12 PPIH CCDC30 YBX1 LOC100129924 ZNF691 C1orf50 P3H1 CLDN19 SVBP ERMAP SLC2A1-DT FHL3 UTP11 POU3F1 SF3A3 TMEM125 TRMT61B SLC4A5 DCTN1 DCTN1-AS1
MIR5000 SNX29 KDM4A-AS1 KDM4A CCDC7 DNAAF10 PNO1 RBM7 MIR129-1 LEP MIR593 IMPDH1 PRRT4 RBM28 NXPE2 FAM174A CCT7 FBXO41 SMYD5 NOTO PRADC1 EHD3 XDH FAM133DP ACTR3BP2
LOC100133050 PCARE EMX1 SPR RIMKLA ALMS1 ST8SIA4 EVA1A CDC20 ELOVL1 SLC2A1 CFAP57 EBNA1BP2 CFAP144 MGC27345 PPP1CB SPDYA CAPN13 NAT8 BMP10 ARHGAP25 PROKR1 C1D CNRIP1 PLEK
PPP3R1 FBXO48 ST3GAL3 LRRC4 DYSF ZNF638 NFU1 LOC100133920 DNASE2 SNORA36C GFPT1 FOSL2 CAPN14 GALNT14 NLRC4 YIPF4 SLC30A6 LRRC4C MIR30C1 MIR30E PIWIL1 CLIP4 MEIS1-AS3 MIR4778 TOGARAM2
DPY30 ETAA1 DNMT3A LOC100505716 NNMT C11orf71 SFXN5 FOXJ3 GUCA2A GUCA2B MPL TIE1 PLB1 IER2 STX10 NACC1 LYL1 TRMT1 GKN2 MIR3126 CYP26B1 USP2-AS1 SPAST C1QTNF5 RNF26
MFRP THY1 USP2 MCAM ANKRD53 CLEC4F FIGLA CD207 ATP6V1B1 OR7E91P TEX261 HTR3A NECTIN1 GADD45GIP1 RAD23A KLF1 SYCE2 GCDH FARSA ANTXR1 MIR1301 CALR SRD5A2 RTBDN MAST1
NFYC-AS1 BABAM2-AS1 MIR4263 APOA5 SCMH1 VAX2 CDC42EP3 SLFNL1 CTPS1 SLFNL1-AS1 ZBTB16 LOC644838 CCDC121 SDHC MPZ DAND5 NT5C1B RDH14 NT5C1B-RDH14 CARHSP1 SNRNP27 TMPRSS5 YPEL5 CLDN25 ZW10
GKN1 SLC35F6 CENPA MSGN1 MYADML RBKS MRPL33 POMC KCNS3 CYP1B1 DTNB EIF2B4 GTF3C2-AS1 MPHOSPH10 HTR3B PAIP2B AAK1 ATL2 JUNB RNASEH2A PRDX2 GCFC2 LOC100288911 LINC01257 BACE1-AS
BACE1 SIK3-IT1 CEP164 RNF214 PCSK7 TAGLN LOC100652768 SIDT2 SND1 RAN KCNQ4 FCER1G TOMM40L MIR5187 APOA4 APOA2 NDUFS2 NR1I3 RIMS3 MYCBP RRAGC CITED4 APOC3 APOA1 SUPT7L
STX2 SPATA31H1 BUD13 ZPR1 SNAR-H ZNF512 TGFA GPN1 RIMBP2 HIVEP3 NFYC KCNF1 TMPRSS13 CIB4 CIMIP2C KCNK3 FXYD6 FXYD2 FXYD6-FXYD2 USP28 PDIA6 MIR4261 MIR4765 TAF1B ATP6V1C2
PRR30 PREB ABHD1 CGREF1 TCF23 LOC645949 OSR1 MIR4757 NOL10 MXD1 ASPRV1 NLRX1 ABCG4 NHERF4 DRC12 VPS11 HMBS H2AX C2CD2L HINFP DPAGT1 HYOU1 SLC37A4 CBL OST4
AGBL5 TMEM214 MAPRE3 TRIM54 MPV17 SLC30A3 UCN DNAJC5G SLC4A1AP GEN1 TSLIG3A RAD51AP2 SMC6 VSNL1 ASXL2 CYP1B1-AS1 LOC100271832 SLC5A6 CIMIP5 GTF3C2 SLC66A3 FLJ33534 ATRAID ODC1 SNORA80B
FBXO11 HNRNPLL MIR4492 UPK2 CXCR5 BCL9L OTOF GPATCH11 FEZ2 LBH HEATR5B STRN VIT MIR4429 RTN4RL1 DSCAML1 PCP4L1 GJA9-MYCBP GJA9 GEMIN6 LOC375196 MORN2 DHX57 ARHGEF33 RAB18
SOS1 FOXN2 PPP1R21 CDKL4 EMILIN1 KHK STON1 DDX6 LYZL2 MAP3K8 TREH PHLDB1 DPH1 OVCA2 MIR212 MIR132 PLET1 PTS SNORD92 MIR4301 HIC1 ANKK1 DRD2 KIF3C TEX12
IL18 BCO2 SDHD TIMM8B MASTL YME1L1 ACBD5 LRRC37A6P TTC27 LHCGR CYS1 KLF11 CEBPZ SULT6B1 CEBPZOS NFIX GMCL1 EIF2AK2 LRPPRC TTC12 NCAM1-AS1 KIF5B DPYSL5 SNX17 CAD
CENPO PTRHD1 LINC01121 ADGRD1 PTCHD3 MSH6 MIR548AD CALM2 ANKRD30A KRTCAP3 FNDC4 NRBP1 GCKR IFT172 RASGRP3 LINC01118 MCFD2 ZEB1-AS1 LINC01119 MIR3656 TRAPPC4 RPS25 TTC7A TRIM29 RPL23AP64
MACF1 FDXACB1 CFAP68 BABAM2 NDUFS5 AKIRIN1 APLF ZNF684 LINC00900 PRKD3 NDUFAF7 QPCT REG1B MTPAP RMDN2 JCAD LINC00954 TTC32 REG3G PCYOX1 SNRPG TIMCC TIA1 RRM2 SNORD53
MAP4K3 NAT8B GTF2A1L MIR604 CPSF3 ITGB1BP1 IAH1 LOC388942 TCTN2 PIH1D2 DLAT RAB10 HADHA NKAPD1 NCAM1 LOC728819 CRYAB C11orf52 DIXDC1 HSPB2-C11orf52 HSPB2 DYNC2LI1 ABCG5 LINC00309 FDX1
PLEKHH2 ADCY3 KCNG3 SERTAD2 DNAJC27 EFR3B LOC339807 GRHL1 ANKRD26 PREPL PPM1B LINC02898 SLC3A1 CRIM1 SIX3 ACTR2 SIX2 PTCHD3P1 APOB ZNF513 FTH1P3 PPM1G IFT46 ARCN1 LINC00486
STON1-GTF2A1L STPG4 SELENOI DRC1 SLC8A1 KCNK12 EPCAM MIR559 TP53I3 FKBP1B SF3B6 WDCP MFSD2B SLC1A4 LOC400958 SMARCE1 CEP68 UBXN2A LOC100506274 LYZL1 GRASLND CMPK2 HPCAL1 RSAD2 RNF144A
MIR938 ARHGAP12 UGP2 SMR3A TMEM17 RHBDL2 PAFAH1B2 PCBP1 LOC100132215 OTX1 DBIL5P2 LAPTM4A LOC728730 POC1B FAM228A ADAM17 ZNF438 MPZL3 MPZL2 SCN2B JAML CD3E SCN4B KDM3A NCOA1
CADM1 GAREM2 VPS54 YWHAQ MDH1 SPRED2 SRBD1 PCBP1-AS1 LGALSL PFN4 FAM228B ABCG8 FSHR GDF7 LDAH KLHL29 MIR4434 AFTPH ANXA4 DNAJC27-AS1 MIR3183 MIR22HG TLCD2 MIR22 RAB1A
MTA3 ARHGAP20 TMEM247 ATP6V1E2 CRIPT RHOQ PIGF TMEM178A TMPRSS4 OXER1 HAAO TIMM22 WDPCP SCARF1 PRPF8 RILP MYO1C IL10RA POU2AF2 HADHB ADGRF3 ADIPOR2 LOC1720 CAMKMT CHMP3
MIR34C MIR34B BTG4 E2F6 CD3D FAM161A CCT4 MIR5192 MSH2 ITSN2 THUMPD2 SIK3 SMG6 EXOC6B REG1A MRPL19 B3GNT2 EXO5 NTSR2 MIR4262 GREB1 LOC90784 MKX BHLHA9 CCNY
RHOB MEIS1 C2orf42 LRATD1 MIR4779 MRPL35 CD3G UBE4A ATP5MG ATAD2B SERPINF1 LOC400940 SERPINF2 SOCS5 WDR81 PKDCC SNORD94 LINC00299 LOC100132078 EPAS1 SFSWAP MIR217 EFEMP1 MIR216A SMIM35
SLC43A2 ID2 ALG9 CRK OAF LRRTM1 RNF103 LINC00487 NAGK LAYN HOATZ CENATAC PPP2R1B EPC1 COMMD1 LCLAT1 ZEB1 PRKCE ZFP69 SMAP2 ZFP69B ODAD2 CD8A CD8B MIR3125
LINC01816 TRARG1 SILC1 P2RX2 LRCOL1 WDR43 MIR4264 MPP7 ALMS1P1 KBTBD3 AASDHPPT PTCD3 ERLEC1 CHAC2 POU2AF1 MIR4491 RPS27A MTIF2 PRORSD1P IMMT TTC36 TMEM25 LOC100131626 COX7A2L FOXR1
EHBP1 KRTAP5-8 KRTAP5-7 CCDC85A HS1BP3 BAMBI LINC00837 SLC8A1-AS1 PXMP2 PGAM5 MMP17 MIR216B DOC2B ZNF385B YWHAE CLHC1 ZC3H12C LPIN1 REG1CP REG3A DDX51 NOC4L PUS1 LINC00570 XPO1
ROCK2 SIK2 CFAP36 PPP4R3B WAC-AS1 ABR SMYD4 LOC100506474 TRIB2 TRABD2A FUNDC2P2 SUCLG1 POLE PPIEL SNORA55 PABPC4 DNAH6 WAC PDE4DIP RDX MIR3682 GPR75 PSME4 SOX11 LINC01249
GPR75-ASB3 ASB3 C11orf87 MSANTD4 REEP1 NADSYN1 MEX3C KRTAP5-10 KRTAP5-11 KRTAP5-9 PEX13 ANKLE2 POGLUT3 PNPT1 TGOLN2 LTBP1 DDX10 PITPNA-AS1 KIDINS220 PITPNA GALNT9 EP400 ULK1 SNORA49 LOC100130238
EP400P1 BMP8A SNORA70B VRK2 LOC643923 ACAT1 RTN4 ASAP2 DBIL5P MRM3 GEMIN4 TLCD3A TMSB10 CUL5 ZMPSTE24 INPP5K TMCO2 CYRIA EML4 LOC653486 ELMOD1 SDC1 PPT1 NXN BCL11A
ANAPC1P1 DHCR7 ATM DEMA1 LOC339803 SANBR PUS10 NPAT GOLGA3 POU2AF3 RPL23AP32 CHFR FLJ42102 FANCL ALKBH8 POLR1A COLCA1 REL-DT REL PAPOLG LINC01122 SLN COL9A2 LOC100506388 LINC01304
RPA1 APBB1IP FAM238B FAM238A PDSS1 RLF GAD2 MATN3 EXPH5 BMP8B PUM2 KCMF1 LIAT1 SPMIP9 EIF2AK3 FAM86B1 MIR4432 GRIA4 CARD18 ELMOD3 CAPG RETSAT CASP4 CASP1 CARD16
FBRSL1 CARD17P AHSA2P CIMIP6 MFSD6 TCF7L1 TMEM200B MBOAT2 SRSF4 EPB41 NT5C1A HEYL HPCAL4 INPP1 MYO3A RAB39A RPH3AL SH2D6 VAMP8 TRIT1 CAP1 FOXI3 RPIA ANKRD36BP2 ANKAR
KMT2A MIR4436A CASP12 ABI1 CASP5 C11orf65 ZNF605 RFLNB ZNF10 USP34 PYCR3 MIR603 TIGD5 EML6 MFSD2A MYCL CTNNA2 MAT2A LOC100630918 GGCX GPR158-AS1 LINC01115 GSDMD OSGEPL1 ASNSD1
SLC40A1 ORMDL1 ALKAL2 ACP1 PTPRU PMS1 GRIK4 TMEM18 ALLC LINC01126 ZFP36L2 ZC3H3 HIBCH GFUS ZNF705D ZNF623 PXDN THNSL2 LOC392196 PPIE ZNF26 ARHGAP21 NAPRT MAFA EEF1D
RHPN1-AS1 RHPN1 DDI1 GUCY1A2 MROH6 ZNF268 SRD5A1P1 PRTFDC1 FAM90A2P SH3YL1 THNSL1 ENKUR RNASEH1-DT RPS7 COLEC11 NRBP2 PUF60 MIR937 MECR SCRIB FAM110C AKAP19 LRRTM4 TPO KRCC1
MIR4780 SMYD1 FABP1 ZNF140 MYT1L-AS1 ZNF696 ZFP41 GLI4 WDR75 RNASEH1 ADI1 TRAPPC12 PELI1 ZFAT-AS1 MIR4664 SACK1H IQANK1

Low copy number (1181):
LRRC7, MIR4462, MIR18A, ICAM3, ZNF473CR, AP2A1, MIR92A1, FUT5, MIR17, APOL2, TRPM4, CDC14A, HRC, TENM1, TMEM14EP, DDOST, MIR20A, MIR19A, VRK3, ADAD2, PPP1R1C, PPFIA3, MIR17HG, PPARGC1B, DNM1,
ZNF285, SH3TC1, MIR19B1, NFIC, GRPR, AP1S2, ITGA6, SGCZ, RPL3, SPATA13, LOC285627, MIR4322, EIF3G, DNMT1, S1PR2, SNORD105, SNORD105B, P2RY11, SHFL, OR51B5, RASIP1, MAMSTR, FUT1, IZUMO1, FGF21,
MEIS3, KCNJ14, NTN5, CYTH2, DBP, CA11, SPHK2, RPL18, LMTK3, AGER, AGPAT1, PBX2, RNF5, EGFL8, GPSM3, PPT2-EGFL8, PPT2, LOC100507547, PRRT1, MIR320E, FKRP, STRN4, TMEM160, ZC3H4, SLC1A5,
SAE1, SNAR-E, AP2S1, INAFM1, ZNF616, ZNF836, ZNF610, ZNF880, MIR643, ZNF528, ZNF534, FPR2, PPP2R1A, MIR125A, MIR99B, SPACA6, MIRLET7E, FPR1, HAS1, MYH14, KCNC3, NAPSA, NAPSB, SYT3, EMC10,
NR1H2, POLD1, GARIN5A, SPIB, LRRC4B, ASPDH, JOSD2, MYBPC2, SNORD88C, CLEC11A, GPR32, KLK5, KLK8, KLK9, KLK12, KLK10, KLK11, KLK14, KLK3, KLK13, KLKP1, CTU1, KLK4, SIGLEC9, SIGLEC7,
SIGLEC17P, CD33, IGLON5, SIGLECL1, CLDND2, C19orf84, VSIG10L, ETFB, NKG7, LIM2, ZNF175, LINC01530, SIGLEC10, LOC100129083, CEACAM18, SIGLEC8, SIGLEC6, MPP4, ZNF613, ZNF350, ZNF614, ZNF615, ZNF432, ADAMTS10, ZNF414,
PRAM1, COL4A2, LOC440173, MIR4269, TPD52L1, APOL5, APOL3, NKD1, ZBED3-AS1, MIR2467, QKI, MBNL1, DOT1L, FRMD7, LINC00379, H19, MIR675, MRPL23-AS1, PHACTR2, MIR4749, PTOV1-AS1, PTOV1, MIR4751, TBC1D17, MIR4750,
FHOD3, MIR3190, MIR3191, BBC3, SIGLEC16, SIGLEC11, CCDC9, SPACA4, SACK1E, SHANK1, OR2Z1, ACTL9, MIR4754, ZNF497, A1BG-AS1, A1BG, ZSCAN22, ZNF837, RDH8, FBXL12, ZNF846, OR7E24, ZNF699, ZNF559, ZNF177,
ZNF559-ZNF177, NOP53, SNORD23, CARD8-AS1, ZNF541, TPRX1, OR7D4, ZNF114, SLC8A2, SELENOW, NAPA, TMEM143, ODAD1, ZNF812P, EMP3, KPTN, NAPA-AS1, ZNF561, ZNF561-AS1, ZNF562, ZNF266, CABP5, PLA2G4C, SYNGR4, KDELR1,
OR7D2, UBL5, MBD3L1, ZNF426, PIN1, MUC16, OR7G3, OR7G1, ZNF558, OR1M1, OR7G2, MARCHF2, CERS4, RAB11B, MIR4999, ANGPTL4, RAB11B-AS1, RPS28, NDUFA7, HNRNPM, CLEC4G, CD209, CLEC4GP1, CD320, LOC100128573,
MED25, FUZ, HSD17B14, BCAT2, KANK3, NOTCH4, OGFRP1, TCF20, DNAI7, ADM5, CPT1C, PRMT1, MIR5088, BCL2L12, IRF3, SCAF1, FLT3LG, SLC17A7, GFY, PTGIR, PIH1D1, DACT3, GNG8, DACT3-AS1, RCN3,
ALDH16A1, PTH2, NOSIP, PRKD2, RRAS, PRRG2, MIR150, SNORD32A, SNORD34, SNORD33, RPL13A, RPS11, SNORD35A, SNORD35B, PRR12, CD37, PNMA8B, DKKL1, FCGRT, TEAD2, PNMA8A, NPAS1, ARHGAP35, MIR4324, SLC6A16,
RNU12, ATP5MGL, CYB5R3, ZNF649, ZNF480, ZNF578, ZNF766, A4GALT, POLDIP3, SNAR-D, SNAR-B2, SNAR-B1, IZUMO2, SNORD88A, SNORD88B, ACP4, C19orf48P, TMEM277P, KLK1, KLK6, KLK7, MKLN1, OR6Y1, ZNF577, PLEKHA4,
PPP1R15A, KCNA7, NTF4, LIN7B, CGB8, CGB5, CGB7, CGB1, CGB2, SNAR-G1, SNAR-G2, CGB3, LHB, SNRNP70, RUVBL2, C19orf73, TULP2, KCNE1, RBFOX2, TMED1, MIR199A1, TIMM29, YIPF2, TEX26, SCN9A,
KLHL6, APOL1, SFTPD, OR52E8, AKT1S1, MSRA, SLC35E1, GMDS-DT, C19orf81, SULT2B1, MTMR7, RPS5, ZNF584, LOC646862, CTXN1, TIMM44, ELAVL1, CDKN2D, KRI1, ATG4D, MIR1238, CDC37, TYK2, MIR1181, AP1M2,
SLC44A2, S1PR5, PDE4A, PPAN-P2RY11, PPAN, FCER2, RETN, PCP2, PET100, STXBP2, TRAPPC5, MCEMP1, XAB2, CAMSAP3, ZGLP1, FDX2, RAVER1, MRPL4, ACER1, ALKBH7, CLPP, PSPN, ACSBG2, MLLT1, STAT4,
RARB, C3P1, SH2D3A, GPR108, TRIP10, GTF2F1, MIR3940, KHSRP, ZNF121, BICRA, EHD2, CRX, ELSPBP1, ZNF560, CLEC4M, SAXO5, ZNF358, EVI5L, FLJ22184, LYPLA2P2, C5AR2, C5AR1, PIK3R3, NRTN, TSKS,
PRR22, ZNRF4, CATSPERD, MICOS13, RPL36, HSD11B1L, LONP1, SAFB2, KASH5, PPP5D1P, CCDC8, PPP5C, MIR4748, NRBF2, SLC27A5, ZNF324B, ZNF446, ARFGAP3, GALNT18, ZNF324, ARHGEF18, FAM167A, FTL, GYS1, DHDH,
ZNF557, MBD3L2, MBD3L3, MBD3L4, MBD3L5, CARM1, C19orf38, QTRT1, MIR638, MYO1F, MCF2L, MIR4673, RAVER2, SNAR-C3, SNAR-C4, PNKP, COL21A1, SNAPC2, TGFBR3L, ILF3-DT, ANGPTL6, LOC400558, SLC22A31, CDH15, SPATA2L,
ZNF276, VPS9D1-AS1, SPATA33, VPS9D1, CHMP1A, CDK10, FLJ25758, DPEP1, MCOLN1, TNFSF14, C3, ICAM1, NDUFA11, VMAC, CAPS, COL5A3, SLC25A23, TUBB4A, SLC25A41, VAV1, DENND1C, CSTF3, CSTF3-DT, CRB3, TINCR,
CARD8, BSPH1, SULT2A1, OLFM2, PEX11G, CCL25, DUS3L, LRRC8E, DNM2, TAFA5, FPR3, PACSIN2, TTLL1, NUCB1, ACSF3, PTPRS, SLIT2, PALM2AKAP2, LOC100128568, RANBP3, RFX2, HIF3A, CYBA, IL17C, MVD,
SNAI3, MIR5189, ZFPM1, ABCA1, MAP1LC3B, LINC00304, SNORD68, ZNF473, FANCA, TNFSF9, CD70, ICAM5, ICAM4, DEPDC7, CDYL2, HIPK3, LINC00294, CES1P2, DHX34, GRWD1, PDE1A, CCDC73, PRRG4, ZBTB45, CTDP1,
FUT6, SNAR-F, SIGLEC12, ZNF841, MCAT, BIK, TSPO, BAX, INSR, SERHL, MIR4535, CELF4, TRAK1, RRP7A, ATF5, RABL2B, ZNF469, MAP2K7, LRG1, PLIN4, DPP9, DPP9-AS1, ILF3, C16orf95, TIPE1,
MYDGF, ZNF778, ADGRE4P, HTR7P1, SPG7, CDT1, APRT, ITPR2, PABPN1L, TRAPPC2L, KIAA1549L, GRIN2D, CAPZB, BDNF, FBN3, TMIGD2, SHD, FSD1, MPND, STAP2, SAFB, CALM3, QSER1, MIR4747, UHRF1,
EBI3, ANKRD24, SIRT6, CREB3L3, FUT3, TTLL12, PNPLA3, PARVG, SMOC2, APOL4, HDAC4, FLNA, SPATA19, THYN1, JAM3, ACAD8, VPS26B, IRF8, PLIN3, TICAM1, EFCAB6-AS1, MIR7-3, MIR7-3HG, SNAI3-AS1, SH3GL1,
MIR4746, ZC3H18, STARD13, SEMA6B, HEBP1, MBP, ALG12, PIM3, IL17REL, CPNE7, PNPLA6, MIR5583-2, MIR5583-1, CA5A, SPIRE2, TUBB3, MC1R, CENPBD1P, TCF25, DEF8, TCP11L1, JPH3, TRIM28, PKDREJ, GTSE1-DT,
CDPF1, TTC38, TRMU, GTSE1, PPARA, YJU2, MIR610, B3GAT1, RTL6, ACR, SAMM50, KIF18A, GNA15, S1PR4, NCLN, NCAPD3, GLB1L3, SNORD115-8, ARRDC5, RNF166, TLE6, CHAF1A, LINC00207, LINC00229, MAPK8IP2,
PLIN5, ZCCHC14, LOC100287036, ZBED4, LOC90834, CACNA2D3, RPL23AP82, TUBGCP6, MOV10L1, SLC7A5, NOTCH1, AFG3L1P, NUP50-DT, KIAA0930, MIR1249, UPK3A, ZNF317, LMF2, SCO2, MIOX, NCAPH2, ADM2, SYCE3, KLHDC7B, UBE2M,
CHMP2A, MIR4762, WNT7B, PRR34-AS1, PRR34, LINC00899, LOC730668, MIRLET7A3, MIRLET7B, MIR4763, SNORD115-43, SNORD115-29, SNORD115-36, SNORD115-11, CELF5, FUT2BP, TNS2, DCUN1D1, TEAD4, MIR3619, PNPLA5, PLEKHJ1, MIR1227, AMH, MIR4321,
TLE5, PRB1, HDAC10, MAPK12, BRD1, KDM4B, IGSF9B, MIR4697, GLB1L2, MPPED1, ZNF556, ZNF554, ZNF555, ZNF57, ZNF77, HDGFL2, PANX2, ARSA, LMNB2, TIMM13, SPPL2B, LSM7, KLHDC4, OAZ1, JSRP1,
PEAK3, LINGO3, GADD45B, SGTA, SLC39A3, DIRAS1, SHISA2, URAHP, GAS8-AS1, DRC4, RIBC2, SMC1B, MAP2K2, CHKB-DT, OSBPL10, GPR12, MZF1, POLR1D, CACTIN-AS1, TBXA2R, GIPC3, SF3A2, MIR637, DAPK3, MAPK11,
JARID2, IGSF3, THOP1, TJP3, CACTIN, APBA3, MATK, MRPL54, RAX2, NMRK2, PIP5K1C, DOHH, MFSD12, TEKTIP1, HMG20B, INSC, MTIF3, SHANK3, RASL11A, SNORD102, SNORA27, RPL21, GTF3A, TMPRSS9, MLC1,
RNF6, GALNS, DNAJA2, NETO2, LIG1, TYMP, TPTE2P6, B3GAT1-DT, NFAM1, MTMR6, CPAP, LOC100131691, NUP58, RNF17, PABPC3, AMER2, HYLS1, PUS3, PATE4, STT3A, ACRV1, PATE1, PATE2, CHEK1, PATE3,
MIRLET7BHG, GSX1, PARVB, USPL1, LOC100288974, MIR3167, KIRREL3-AS3, ADD2, CES1, LOC100128239, SMIM24, SULT4A1, ATCAY, SLC26A4, FZR1, ZFR2, HMGB1, SNAR-A2, SNAR-A12, SNAR-C5, SNAR-C1, SNAR-C2, SNAR-A1, SNAR-A13, USP12,
PLXNB2, CDK8, HDIP1, MYLK3, VPS35, ORC6, CBFA2T3, DBNDD1, URAD, CDX2, NUP50, CHKB, PDX1, PHKB, MSTO2P, DAP3, C1QTNF9, CERK, RPUSD4, SIRAL1, SRPRA, FOXRED1, IZUMO4, ZBTB7A, DDX25,
CENPBD2P, GSEC, EI24, RRP7BP, SHISAL1, SLC46A3, LINC00898, POMP, SNORD37, EEF2, KEAP1, LOC285692, UBXN6, LINC01002, SPATA13-AS1, GRAMD4, METTL15, CNN2, EFNA2, GAMT, FAM174C, DAZAP1, DENND6B, RPS15, PCSK4,
REEP6, ADAMTSL5, C19orf25, MBD3, MEX3D, APC2, RPL13, GPT2, PAN3-AS1, SCML4, MTUS2-AS1, SIRAL2, ADAMTS15, AP3D1, PCOTH, C1QTNF9B, ZBTB44, ST14, NFRKB, APLP2, TMEM45B, PRDM10-DT, ST3GAL4, TIRAP, ATXN10,
PRDM10, FUT2, MOB3A, KIRREL3-AS2, PIAS4, ADAT3, SCAMP4, LINC00297, MICU2, LINC00426, DCPS, LINC00544, UBL3, CDON, WASF3, ZDHHC20, SKA3, MRPL57, SAP18, MYH9, SENCR, KCNJ1, ARHGAP45, ABCA7, R3HDM4,
SELENOO, TRABD, LOC150776, MISP, GRIN3B, TMEM259, PALM, MIR4745, WDR18, AZU1, PTBP1, MIR3187, PLPPR3, NDUFS7, ATP5F1D, MIDN, FLI1, CIRBP-AS1, PLK5, CRELD2, UQCR11, MUM1, ADGRE1, ANKRD26P1, MIR2276,
LINC00327, ADAMTS14, ARHGAP8, TLE2, ATP12A, MKNK2, CSNK1G2-AS1, BTBD2, SIGLEC5, BASP1P1, KLK2, IL17D, EEF1AKMT1, DOK6, KCNJ5-AS1, ABCC12, SERHL2, GNA11, CFD, ELANE, PRTN3, MED16, SNORD115-5, SNORD115-9, SNORD115-12,
FBLN1, MIPEP, MIR3201, POLR2E, LDLR, ITFG1, SHCBP1, POLRMT, HCN2, RNF126, FGF22, BSG, CIRBP, CELSR1, ATP5F1EP2, SNX19, CSNK1G2, XPO4, ABHD17A, GPC5, KLF16, ARHGAP32, MICU3, SCUBE1, KCNJ5,
SNORD115-10, SNORD109A, SNORD109B, EFCAB6, GPX4, SACS, PAN3, LOC284933, GZMM, CDC34, KISS1R, KATNAL1, TPGS1, CIMAP1D, MADCAM1, RNU6-67P, CBARP, SBF1, PHF21B, ADAMTS8, BARX2, MIR4499, OR4F17, BCAS3, TSPYL6,
LINC00424, PRSS57, BANP, ARID3A, C2CD4C, LOC100288123, MIR1909, REXO1, NUP62, IL4I1, CCDC171, SGCG, FSTL3, DEFB109A, KLK15, TCF3, PPP6R2, LOC100130700, MIR924HG, TSPEAR, OXCT2, FLT3, NIBAN1, UBE2MP1, BCYRN1,
MIR4722, FARS2, LOC283914, PLPP2, FGF9, LOC146481, CRYL1, TP53AIP1, IFT88, PTCHD1-AS, LATS2, FLT1, MIR3667HG, SPMAP2, ONECUT3, MBNL1-AS1, PRR5, CTU2, MIER2, LNX2, ABCB11, OR4F4, MTARC2, FAT1, TPTE2,
LINC00421, ANKRD20A9P, STK11, CTF1, FBXL19-AS1, BCL7C, MIR762, MIR4519, FBXL19, HSD3B7, STX1B, ORAI3, SETD1A, STX4, PARP4, ZMYM5, PIEZO1, GJB2, GJB6, GRIN2B, YAF2, SMARCA4, TEC, GALNT10, SBNO2,
LINC00938, ATP8B3, CLUHP3, SS18, PSMA8, ZNF646, ZNF668, FAM66A, ZCRB1, GJA3, ACYP2, FBXO31, ZMYM2, AHSP, YBX3P1, ZNF843, COX6A2, TBC1D22A, PRSS53, VKORC1, PYDC1, MYO19, ALG10B, SCAF11, AQP4,
OR5M11, SHC2, PCAT18, ABCD2, SLC7A1, MPHOSPH8, KIF21A, ARMC5, GXYLT1, ITGAD, TGFB1I1, SLC5A2, ITGAX, DFFB, BCKDK, PYCARD, TRIM72, SPRYD3, LRRK2, TWF1, ZNF629, OR8J1, OR8U1, CYP2E1, OR5M8,
OR5M9, OR5M3, OR8U3, REDIC1, TAF4B, KIRREL3
